Organism: Mus musculus
Source: Enrichr library MGI Mammalian Phenotype 2017
Set type: genes associated with a phenotype

Genes (13):
Arl6ip5, Cat, G6pdx, Ifng, Nos3, Nox1, Nox4, Nqo1, Prdx1, Prdx3, Sod2, Stat1, Zfp106

Set: MP:0003186 abnormal redox activity
